Organism: Bos taurus
Source: Gene Ontology annotations
Aspect: cellular component
Evidence codes: IDA direct assay; IEA electronic annotation

Genes annotated directly (1):
- PPP1R1B (protein phosphatase 1 regulatory inhibitor subunit 1B): located in, IDA PMID:6319625

Genes annotated directly: located in, IEA (35):
NEFL, KIF1C, AP3S1, DYNC1H1, ARL8B, AP3B1, TMEM108, MGARP, HIF1A, SPAST, DTNBP1, BLOC1S2, AP3M2, HSBP1, NETO1, KIF5A, HSPB1, RAB27B, AP3S2, BLOC1S6, AP3B2, AP3D1, DLG2, KIF5B, ACTR10,
RAB21, TRIM46, ARL8A, MAP1A, AP3M1, BLOC1S3, SNAPIN, ARMCX3, BLOC1S1, HDAC6

GO term: axon cytoplasm
Any cytoplasm that is part of a axon.
Identifier: GO:1904115
Synonyms: axoplasm
Parent terms: is a neuron projection cytoplasm; part of axon
